# regulation of translation involved in cellular response to UV (GO:1904803)

Organism: Homo sapiens
Source: miEAA, GO Annotations indirect mature

microRNAs (8):
- hsa-miR-100-5p
- hsa-miR-18a-3p
- hsa-miR-193b-3p
- hsa-miR-25-3p
- hsa-miR-342-3p
- hsa-miR-423-3p
- hsa-miR-652-3p
- hsa-miR-935
